Gene list: Keap1-Nrf2 pathway
Species: Homo sapiens
Database: Enrichr library BioPlanet 2019
Set type: genes taking part in a curated pathway
Resource: https://tripod.nih.gov/bioplanet/

Genes (13):
- NQO1 (NAD(P)H quinone dehydrogenase 1)
- CEBPB (CCAAT enhancer binding protein beta)
- GCLC (glutamate-cysteine ligase catalytic subunit)
- NFE2L2 (NFE2 like bZIP transcription factor 2)
- HMOX1 (heme oxygenase 1)
- AIMP2 (aminoacyl tRNA synthetase complex interacting multifunctional protein 2)
- MAPK8 (mitogen-activated protein kinase 8)
- MAF (MAF bZIP transcription factor)
- PRKCA (protein kinase C alpha)
- PIK3CA (phosphatidylinositol-4,5-bisphosphate 3-kinase catalytic subunit alpha)
- GCLM (glutamate-cysteine ligase modifier subunit)
- KEAP1 (kelch like ECH associated protein 1)
- EPHB2 (EPH receptor B2)
